Organism: Rattus norvegicus
Source: Rat Genome Database disease ontology annotations
Evidence codes: ISO sequence orthology

Genes annotated directly (2):
- Pcnt (pericentrin): ISO from CTD PMID:18174396
- Rbbp8 (RB binding protein 8, endonuclease): ISO from CTD; ISO from OMIM; ISO from ClinVar PMID:16199547

Disease: Seckel syndrome 2
A Seckel syndrome characterized by growth retardation, microcephaly with impaired intellectual development, and a characteristic facial appearance that has material basis in homozygous mutation in the RBBP8 gene on chromosome 18q11.
Identifier: DOID:0070013
Synonyms: bird-headed dwarfism 2; microcephalic primordial dwarfism 2; SCKL2; Seckel-type dwarfism 2
Parent terms: is a Seckel syndrome; is a microcephaly; is a Dwarfism
